ZNF581
Homo sapiens, Enrichr library Enrichr Submissions TF-Gene Coocurrence

Set type: genes that most often occur with a transcription factor in gene lists submitted by users
Resource: http://amp.pharm.mssm.edu/Enrichr

Genes (299):
ACTA2, ACTG1, ADM, AHCY, AIP, ALDOA, ALKBH7, ANXA1, APOE, APRT, ASNS, ASS1, ATF4, ATP5F1D, AURKB, BAMBI, BBC3, BCL6, BHLHE40, BST2, BTG1, C12orf57, C19orf48P, CAMLG, CCDC106,
CCDC85B, CCND1, CD55, CD82, CDC20, CDK6, CDKN1A, CDT1, CEBPB, CEBPD, CEBPG, CENPF, CHCHD10, CIRBP, CITED2, CKB, CKS2, CLDN7, COLEC11, CRIP1, CSRNP1, CSTB, CTDSP2, CTSB, CTSD,
CXCR4, CXXC5, CYP1B1, DBP, DCTPP1, DDAH2, DDIT3, DDIT4, DDOST, DDR2, DHRS3, DNPEP, DPM3, DUSP1, DUSP5, ECH1, EEF1A1, EEF1D, EEF2, EFNA1, EGR1, EIF1, EIF3F, EIF3G, EMP3,
ENC1, ENO2, EPB41L4AAS1, EPRS1, EVA1B, EXOSC5, FASN, FAU, FDFT1, FEM1C, FEN1, FOS, FTH1, FTL, FXYD5, FZD2, GADD45B, GAPDH, GBP2, GDF15, GNAI2, GPI, GPX1, GPX4, GRAMD1A,
GRN, GUK1, H1-0, H1-10, H1-2, H2AC25, H2AX, HCFC1R1, HLA-A, HLA-B, HMGA1, HMGB2, HMOX1, HOOK1, HOOK2, HSPA8, HSPB1, ID1, ID3, IER3, IER5, IFI6, IFITM1, IGBP1, IGF2R,
IGFBP3, IMPDH2, IRF2BPL, IRF7, IRS2, ISG15, ISG20, ITM2C, JUN, JUNB, JUND, KDM5B, KLF2, KLF4, KLF6, LDLR, LGALS1, LGALS3BP, LIMA1, LRATD2, LRIG1, LSM7, LY6E, MAPKAPK3, MCM2,
MCM6, MDK, MGMT, MICOS13, MIF, MKNK2, MLF2, MRPL41, MRPS12, MRPS7, MT1X, MT2A, MTHFD2, MVP, MXD4, MXI1, MYC, NCOA3, NDRG1, NEURL1, NFKBIA, NINJ1, NME3, NME4, NOA1,
NOP53, NPM3, NUDT14, ODC1, OSER1, PAFAH1B3, PAXX, PCK2, PDPK1, PGLS, PHB2, PIM1, PKN1, PMAIP1, POLR1B, POLR1G, PPDPF, PPP1R15A, PRKCSH, PRNP, PSAP, PSAT1, PTTG1, PXDN, RABAC1,
RACK1, RGS2, RHOB, RND3, RPL10A, RPL12, RPL13, RPL13A, RPL14, RPL15, RPL18, RPL18A, RPL27A, RPL28, RPL29, RPL3, RPL34, RPL36, RPL4, RPL7A, RPL8, RPLP0, RPLP1, RPLP2, RPS11,
RPS14, RPS15, RPS16, RPS19, RPS2, RPS21, RPS23, RPS24, RPS5, RPS9, RPSA, RRAS, RSL24D1, S100A4, S100A6, SAT1, SAT2, SDF2L1, SEL1L3, SERPINB8, SERPINE2, SERTAD1, SFN, SGK1, SH3BGRL3,
SHMT2, SIVA1, SLC25A6, SLC2A1, SLC2A3, SLC33A2, SLC3A2, SLC7A5, SMIM29, SNHG32, SNHG7, SNRPB, SOX4, SPSB3, SQSTM1, SRM, STARD10, STAT2, STC2, SYTL1, TAGLN2, TGFBI, THBS1, TIMP1, TK1,
TM7SF2, TMEM134, TNC, TNFRSF12A, TNNT1, TP53INP1, TRAPPC6A, TRIB3, TRIM28, TSC22D3, TSPO, TUBB, TUBB2A, TXNIP, UBXN1, VCAN, VIM, WDR54, YPEL3, ZFP36, ZFP36L2, ZNF358, ZNF524, ZNF580
